microRNA set: negative regulation of myeloid dendritic cell activation (GO:0030886)
Species: Mus musculus
Database: miEAA, GO Annotations indirect mature

microRNAs (14):
mmu-let-7e-5p, mmu-miR-1199-5p, mmu-miR-1964-5p, mmu-miR-27a-3p, mmu-miR-466d-5p, mmu-miR-466h-5p, mmu-miR-466i-5p, mmu-miR-466j, mmu-miR-466k, mmu-miR-466l-3p, mmu-miR-466l-5p, mmu-miR-466m-5p, mmu-miR-466n-5p, mmu-miR-669m-5p
